Organism: Rattus norvegicus
Source: Gene Ontology annotations
Aspect: biological process
Evidence codes: ISO sequence orthology

Genes annotated directly (1):
- Tcf25 (TCF25 ribosome quality control complex subunit): involved in, ISO

Further genes annotated to more specific terms (7):
Birc2, Gabarap, Ip6k2, Nmi, Ppia, Ppial4d, Trim44

GO term: regulation of protein K48-linked ubiquitination
Any process that modulates the rate, frequency or extent of protein K-48-linked ubiquitination, a protein ubiquitination process in which a polymer of ubiquitin, formed by linkages between lysine residues at position 48 of the ubiquitin monomers, is added to a protein. K48-linked ubiquitination targets the substrate protein for degradation.
Identifier: GO:0061945
Parent terms: is a regulation of protein polyubiquitination
Regulates: regulates protein K48-linked ubiquitination
Child terms with annotated genes: negative regulation of protein K48-linked ubiquitination (3); positive regulation of protein K48-linked ubiquitination (4)
